MDK (Homo sapiens): relations recorded in MSigDB transcription factor motif sets

MDK has its expression controlled by FOXF2; FOXO1; HOXA9; LEF1; MAZ; MEIS1; REPIN1; TCF12; TCF3; TEAD1; TFCP2; TP53.